Set: Pilocarpine
Species: Homo sapiens
Database: Harmonizome dataset CTD Gene-Chemical Interactions
Link: http://ctdbase.org/detail.go?type=chem&acc=D010862
Set type: chemical
Association: gene-chemical associations by manual literature curation
Measurement: association by literature curation

Genes (180):
ABCC2, ACHE, ACTB, ADORA1, ADORA2A, ADRA1B, AGRN, AIF1, AKAP5, AKT1, ALAD, ANK3, APEX1, AQP4, ATF2, ATP2A2, BAX, BCHE, BCL2, BDKRB1, BDKRB2, BDNF, BECN1, CACNA1A, CACNA1B,
CACNA1C, CACNA1D, CASP12, CASP3, CASP6, CASP9, CAT, CCL2, CCL3, CCR10, CCR2, CCR3, CCR7, CCR8, CCR9, CD40, CD44, CDH1, CDH2, CHAT, CHRM1, CHRM2, CHRM3, CHRM4, CLCN2,
CNN3, CNR1, CTNNB1, CYP11A1, CYP2A6, DMD, DPYSL2, DRD1, DRD2, EGR3, EIF2AK2, EIF2AK3, EIF2S1, EPHA5, EZR, FOS, FOSB, FSHB, GABRA4, GABRD, GABRG2, GAD2, GAP43, GDNF, GJA1,
GRIA1, GRIA2, GRIA3, GRIK1, GRIN2A, GRIN2B, GRM1, GRM2, GRM3, GRM5, GRM8, HMOX1, HSPA5, HSPB1, HTR1A, HTR1B, HTR2C, IFNG, IL10, IL1B, ILK, IMPA1, ITGA1, ITGA2, ITGA4,
ITGA5, ITGB1, ITGB3, ITGB4, JUN, KCNC4, KCNK5, KCNN1, KCNN2, KCNN3, LAMP2, LHB, MAPK1, MAPK3, MAPK8, MMP9, MTOR, NFKBIA, NGFR, NOS1, NOS2, NPY, NTRK2, OGG1, OPRK1,
OPRM1, P2RX7, PDXK, PLCB4, PNPO, POLG, PPP1R15A, PRKCB, PRKCD, PRKCG, PRKCH, PRKCZ, PTEN, PTGS2, PTK2, PTK2B, PTPN5, PTPRZ1, PVALB, QDPR, RET, RPL32, RPS6, S100B, SCN2B,
SCN8A, SIRT1, SLC12A2, SLC12A5, SLC17A7, SLC1A1, SLC22A2, SLC32A1, SLC5A3, SLC6A1, SLIT2, SNTA1, SOD2, SPARCL1, SRC, SSTR1, SSTR2, SSTR3, SSTR4, SSTR5, STAR, STARD6, SYP, TAC1, TFAM,
TJP1, TNF, TNR, TRHR, VEGFA
